# interferonstimulated

Organism: Homo sapiens
Source: Harmonizome dataset GeneRIF Biological Term Annotations
Set type: biological term
Association: gene-biological term associations from literature-supported statements describing functions of genes
Measurement: association by literature curation

Genes (34):
AIM2, ASCC3, BAHD1, BST2, CASP8, CXCL10, EIF2AK2, HDAC1, IFI44, IFIT1, IFITM1, IFNA1, IFNA2, IFNB1, IFNL3, IRF1, IRF3, IRF7, IRF9, ISG15, MAPK1, MBD1, MIR203A, PTPN2, RSAD2,
SIKE1, SMAD7, STAT1, STAT2, STAT3, STING1, TLR3, USP18, XAF1
